microRNA set: phototransduction (GO:0007602)
Species: Homo sapiens
Database: miEAA, GO Annotations indirect mature

microRNAs (184):
hsa-miR-1-3p, hsa-miR-10a-5p, hsa-miR-10b-5p, hsa-miR-124-3p, hsa-miR-1245b-3p, hsa-miR-1247-3p, hsa-miR-1248, hsa-miR-1261, hsa-miR-1270, hsa-miR-1277-5p, hsa-miR-1285-3p, hsa-miR-1292-3p, hsa-miR-130a-3p, hsa-miR-130b-3p, hsa-miR-1324, hsa-miR-136-3p, hsa-miR-140-3p, hsa-miR-146a-5p, hsa-miR-1827, hsa-miR-183-5p, hsa-miR-186-5p, hsa-miR-18b-3p, hsa-miR-190a-3p, hsa-miR-196a-3p, hsa-miR-196a-5p,
hsa-miR-196b-5p, hsa-miR-19a-3p, hsa-miR-19b-3p, hsa-miR-204-5p, hsa-miR-20b-3p, hsa-miR-21-5p, hsa-miR-211-5p, hsa-miR-2114-5p, hsa-miR-221-3p, hsa-miR-223-3p, hsa-miR-2467-5p, hsa-miR-27b-5p, hsa-miR-301a-3p, hsa-miR-301b-3p, hsa-miR-3133, hsa-miR-3166, hsa-miR-3187-5p, hsa-miR-3188, hsa-miR-324-5p, hsa-miR-329-3p, hsa-miR-335-5p, hsa-miR-339-5p, hsa-miR-3613-3p, hsa-miR-362-3p, hsa-miR-3622b-5p,
hsa-miR-3664-3p, hsa-miR-3666, hsa-miR-3675-3p, hsa-miR-371a-5p, hsa-miR-371b-5p, hsa-miR-372-5p, hsa-miR-373-5p, hsa-miR-377-5p, hsa-miR-3914, hsa-miR-3924, hsa-miR-3941, hsa-miR-3975, hsa-miR-421, hsa-miR-424-3p, hsa-miR-4252, hsa-miR-4295, hsa-miR-4302, hsa-miR-4310, hsa-miR-4316, hsa-miR-432-5p, hsa-miR-4421, hsa-miR-4426, hsa-miR-4433a-3p, hsa-miR-4470, hsa-miR-4482-3p,
hsa-miR-4491, hsa-miR-4509, hsa-miR-454-3p, hsa-miR-455-3p, hsa-miR-4647, hsa-miR-4649-3p, hsa-miR-4653-3p, hsa-miR-4657, hsa-miR-4662b, hsa-miR-4668-5p, hsa-miR-4671-3p, hsa-miR-4683, hsa-miR-4684-5p, hsa-miR-4695-5p, hsa-miR-4709-5p, hsa-miR-4714-3p, hsa-miR-4722-5p, hsa-miR-4733-5p, hsa-miR-4755-5p, hsa-miR-4768-3p, hsa-miR-4778-3p, hsa-miR-4789-3p, hsa-miR-4789-5p, hsa-miR-4793-3p, hsa-miR-4797-5p,
hsa-miR-485-5p, hsa-miR-5006-3p, hsa-miR-5008-5p, hsa-miR-5011-5p, hsa-miR-505-3p, hsa-miR-508-5p, hsa-miR-509-3p, hsa-miR-510-3p, hsa-miR-510-5p, hsa-miR-5189-5p, hsa-miR-518a-5p, hsa-miR-5197-5p, hsa-miR-527, hsa-miR-548aa, hsa-miR-548ac, hsa-miR-548ap-3p, hsa-miR-548as-3p, hsa-miR-548at-3p, hsa-miR-548ay-3p, hsa-miR-548bb-3p, hsa-miR-548d-3p, hsa-miR-548h-3p, hsa-miR-548t-3p, hsa-miR-548z, hsa-miR-556-5p,
hsa-miR-5586-3p, hsa-miR-5588-3p, hsa-miR-561-5p, hsa-miR-5683, hsa-miR-5684, hsa-miR-5690, hsa-miR-5699-3p, hsa-miR-576-3p, hsa-miR-589-3p, hsa-miR-593-5p, hsa-miR-603, hsa-miR-6086, hsa-miR-6089, hsa-miR-612, hsa-miR-616-5p, hsa-miR-620, hsa-miR-623, hsa-miR-6499-3p, hsa-miR-6512-3p, hsa-miR-6515-3p, hsa-miR-6516-5p, hsa-miR-658, hsa-miR-661, hsa-miR-665, hsa-miR-6715a-3p,
hsa-miR-6720-3p, hsa-miR-6720-5p, hsa-miR-6746-5p, hsa-miR-6771-5p, hsa-miR-6776-3p, hsa-miR-6801-5p, hsa-miR-6807-5p, hsa-miR-6808-5p, hsa-miR-6828-5p, hsa-miR-6830-5p, hsa-miR-6849-3p, hsa-miR-6851-3p, hsa-miR-6860, hsa-miR-6875-3p, hsa-miR-6884-3p, hsa-miR-6884-5p, hsa-miR-6893-5p, hsa-miR-7-5p, hsa-miR-7151-5p, hsa-miR-7157-5p, hsa-miR-7159-3p, hsa-miR-759, hsa-miR-766-3p, hsa-miR-7703, hsa-miR-7847-3p,
hsa-miR-7977, hsa-miR-8485, hsa-miR-873-5p, hsa-miR-877-3p, hsa-miR-9-5p, hsa-miR-92a-3p, hsa-miR-939-3p, hsa-miR-940, hsa-miR-944
